GO term: error-prone translesion synthesis
Species: Bos taurus
Database: Gene Ontology annotations
Description: The conversion of DNA-damage induced single-stranded gaps into large molecular weight DNA after replication by using a specialized DNA polymerase or replication complex to insert a defined nucleotide across the lesion. This process does not remove the replication-blocking lesions and causes an increase in the endogenous mutation level. For example, in E. coli, a low fidelity DNA polymerase, pol V, copies lesions that block replication fork progress. This produces mutations specifically targeted to DNA template damage sites, but it can also produce mutations at undamaged sites.
Identifier: GO:0042276
Synonyms: mutagenic PRR
Parent terms: is a translesion synthesis
Aspect: biological process
Evidence codes: IBA biological aspect of ancestor; IEA electronic annotation; ISS sequence or structural similarity

Genes annotated directly (7):
- MAD2L2 (mitotic arrest deficient 2 like 2): involved in, IEA
- REV1 (REV1 DNA directed polymerase): involved in, IEA
- POLQ (DNA polymerase theta): involved in, IEA
- POLH (DNA polymerase eta): involved in, IBA; IEA
- REV3L (REV3 like, DNA directed polymerase zeta catalytic subunit): involved in, IBA; IEA
- POLE2 (DNA polymerase epsilon 2, accessory subunit): involved in, IBA
- PRIMPOL (primase and DNA directed polymerase): involved in, IEA; ISS
